# UACGUGA

Organism: Gallus gallus
Source: miEAA, miRBase Seed family mature

microRNAs (1):
gga-miR-6675-5p
